microRNA set: RP11-34F13.2
Species: Homo sapiens
Database: miEAA, NPInter precursor

microRNAs (1):
hsa-mir-24-1
